Organism: Arabidopsis thaliana
Source: Gene Ontology annotations
Aspect: molecular function
Evidence codes: IBA biological aspect of ancestor; IDA direct assay; IEA electronic annotation; ISS sequence or structural similarity

Genes annotated directly (6):
- SDH2-3: enables, IEA
- SDH1-2: contributes to, ISS; IBA | enables, IEA
- SDH2-2: enables, IEA
- SDH2-1: enables, IEA
- SDH1-1: contributes to, ISS; IBA | enables, IEA
- SDHAF2: contributes to, IDA PMID:23036115

GO term: succinate dehydrogenase (quinone) activity
Catalysis of the reaction: a quinone + succinate = a quinol + fumarate.
Identifier: GO:0008177
Parent terms: is a succinate dehydrogenase activity; is a oxidoreductase activity, acting on the CH-CH group of donors, quinone or related compound as acceptor
